Organism: Xenopus tropicalis
Source: Alliance of Genome Resources disease annotations
Evidence codes: IEA electronic annotation

Associated genes (1):
- pax6 (paired box 6): implicated via orthology, IEA based on PAX6 (Hsa)

Further genes annotated to more specific terms (1):
- gjb2 (gap junction protein beta 2)

Disease: autosomal dominant keratitis
A keratitis characterized by corneal opacification and vascularization and foveal hypoplasia that has material basis in heterozygous mutation in the PAX6 gene on chromosome 11p13.
Identifier: DOID:0111383
Synonyms: dominantly inherited keratitis; hereditary keratitis
Parent terms: is a autosomal dominant disease; is a keratitis
Child terms with annotated genes: autosomal dominant keratitis-ichthyosis-deafness syndrome (1)
